Gene set: DND-41
Species: Homo sapiens
Database: Harmonizome dataset COSMIC Cell Line Gene CNV Profiles
Description: cell line derived from haematopoietic_and_lymphoid_tissue (Cancer Cell Line Encyclopedia)
Set type: cell line
Association: gene-cell line associations by copy number variation of gene across cell lines
Measurement: copy number variation by microarray

Low copy number (8):
TRD, MTRNR2L6, PRSS1, TRA, TRGC2, TRAC, TARP, FFAR3
